SIX6 (Homo sapiens): relations recorded in MSigDB transcription factor motif sets

SIX6 has its expression controlled by ESRRA; GFI1; MAFG; MEF2A; MYOD1; NFE2L1; PBX1; SP1; TAL1; TCF3.